PFOCR Pathways 2023
Organism: Homo sapiens
Source: Enrichr
Each entry lists genes read from a pathway figure of a published paper.

## PMC7448569 F6
Genes: TH, TRA, ELL, REL, FADD, IL2

## PMC5759160 F3
Genes: MMP7, GSK3B, APC, LRP6, LRP5

## PMC7604315 F2
Genes: VHL, SAG, BAX, NEDD8, HIF1A

## PMC7962413 F2
Genes: ECSIT, TOLLIP, XIAP, FADD, STAM, TAB2, CACTIN

## PMC7381287 F1
Genes: IL1B, MYD88, IL10, TBK1, IRF3, LBP, TIRAP, TLR4

## PMC7805242 F5
Genes: OSCAR, CLCN7, OSTM1, GPNMB, CTSK, MITF, NFATC1

## PMC7753360 F1
Genes: ACLY, LPL, FAS, HMGCR, VLDLR, LDLR

## PMC7343963 F6
Genes: EGR1, ZFP36, FOSB, FOS, ADRB2

## PMC7056469 F4
Genes: NQO1, VIT, GCLC, CAT, OGG1, KEAP1

## PMC7998946 F2
Genes: CD4, LDHA, GAPDH-PS15, ALDOA, GAPDH, HK2

## PMC7060917 F4
Genes: BCR, IL4, EPO, CD40, APC, MBP

## PMC3665263 F2
Genes: TLR2, MYD88, AIM2, TRAF6, NLRP3, TLR9, IRAK4, TLR4

## PMC7544989 F10
Genes: SRC, IL6, STAT3, ATP1A1, HIF1A

## PMC7381294 F6
Genes: SOCS3, G6PC1, ADIPOQ, PPARA, STAT3, LEPR

## PMC6788940 F2
Genes: CDK7, CDK2, IGF1, MTOR, IGF1R

## PMC3524194 F1
Genes: LATS2, LATS1, TAFAZZIN, MST1, CCN2, LPA, CCN1, SAV1

## PMC7120363 F2
Genes: XBP1, ATG16L1, IRGM2, ATG7, IRGM, CGA, ATG5

## PMC8069505 F3
Genes: ABCB1, ABCB1A, DPYD, ALDH3A1, MET, ATG5

## PMC7290603 F3
Genes: MLH1, XIAP, GSTP2, GSTP-PS, GSTP1, TRP53INP1

## PMC7667862 F9
Genes: CD40, TRAF3, MMP9, NLK, RELB

## PMC7590900 F1
Genes: CXCL10, DERA, CXCL11, CXCL9, CAD, CXCR3, INA

## PMC7697663 F3
Genes: IRF4, FOS, CD28, TNF, TOX, RUNX3, BATF

## PMC7818184 F4
Genes: GSK3B, APC, WNT5A, VPS4B, CHMP4B

## PMC7071425 F9
Genes: XPO1, SET, ANP32A, NUP214, PRKCA, ELAVL1, YWHAZ

## PMC6120695 F3
Genes: CXCL10, CXCL12, IL6, STAT3, MAK, KRAS

## PMC8042134 F3
Genes: STAT3, MAK, IL6R, TNF, MTOR, JAK2

## PMC7699474 F3
Genes: AR, MYC, BLNK, TSPO, NTS, GCAT

## PMC8047311 F2
Genes: CDS2, CD86, C5, CD80, CD28, TCN1, TNF, C3

## PMC4601608 F4
Genes: POMC, ARC, CORT, STAT3, MC4R

## PMC7943556 F1
Genes: PLP2, PTEN, PDK1, EGFR, IGF1R

## PMC7925099 F1
Genes: DDX6, CD4, CXCR5, CCR5, ABCE1

## PMC7520847 F2
Genes: APC, CAT, LRP6, AXIN1, LRP5

## PMC8038106 F1
Genes: SMAD3, SMAD2, BMPR2, SMAD5, SMAD4, SMAD1, PAH

## PMC7461358 F10
Genes: MAX, MAP3K11, PLAT, UNG, PARVA, ACVR2A

## PMC7281073 F1
Genes: BAD, FANCD2, XIAP, BAX, PTEN, EGFR, MDM2

## PMC7346227 F2
Genes: SHH, SMO, GPR161, MYC, SUFU, PTCH1, GLI2, GLI3

## PMC4138046 F1
Genes: GCA, HPR, AGT, TKT, GPI

## PMC8010610 F1
Genes: GAB2, PTPN11, NF1, KRAS, GRB2, MTOR, JAK2

## PMC4014746 F1
Genes: TBP, FRAT1, APC, WIF1, LRP6, LRP5

## PMC7956574 F3
Genes: SFRP2, GSK3B, APC, SFRP1, RUNX2

